GO term: protein N-terminal-methionine acetyltransferase activity
Species: Xenopus tropicalis
Database: Gene Ontology annotations
Description: Catalysis of the reaction: acetyl-CoA + N-terminal L-methionyl-[protein] = CoA + H+ + N-terminal N(alpha)-acetyl-L-methionyl-[protein].
Identifier: GO:0120518
Synonyms: peptide-methionine-alpha-N-acetyltransferase activity
Parent terms: is a protein-N-terminal amino-acid acetyltransferase activity
Aspect: molecular function
Evidence codes: IEA electronic annotation

Genes annotated directly: enables, IEA (4):
naa20, naa30, naa50, naa60
